# Heparin

Organism: Homo sapiens
Source: Harmonizome dataset HMDB Metabolites of Enzymes
Set type: metabolite
Association: protein-metabolite associations by manual literature curation
Measurement: association by literature curation

A highly sulfated linear glycosaminoglycan comprising complex patterns of uronic acid-(1->4)-D-glucosamine repeating subunits. Used as an injectable anticoagulant, it has the highest negative charge density of any known biological molecule. (Chemical Entities of Biological Interest Ontology, CHEBI_28304)

Genes (32):
- APLP1 (amyloid beta precursor like protein 1)
- APOB (apolipoprotein B)
- APOE (apolipoprotein E)
- APP (amyloid beta precursor protein)
- AZU1 (azurocidin 1)
- FGF1 (fibroblast growth factor 1)
- FGF2 (fibroblast growth factor 2)
- FGF3 (fibroblast growth factor 3)
- FGF4 (fibroblast growth factor 4)
- FGF5 (fibroblast growth factor 5)
- FGF6 (fibroblast growth factor 6)
- FGF7 (fibroblast growth factor 7)
- FGF8 (fibroblast growth factor 8)
- FGFBP1 (fibroblast growth factor binding protein 1)
- FGFR1 (fibroblast growth factor receptor 1)
- FN1 (fibronectin 1)
- HBEGF (heparin binding EGF like growth factor)
- HDGF (heparin binding growth factor)
- HPSE (heparanase)
- MDK (midkine)
- PTN (pleiotrophin)
- RPL22 (ribosomal protein L22)
- RPL29 (ribosomal protein L29)
- SERPINC1 (serpin family C member 1)
- SERPIND1 (serpin family D member 1)
- UGT1A1 (UDP glucuronosyltransferase family 1 member A1)
- UGT1A4 (UDP glucuronosyltransferase family 1 member A4)
- UGT1A6 (UDP glucuronosyltransferase family 1 member A6)
- UGT1A9 (UDP glucuronosyltransferase family 1 member A9)
- UGT2B4 (UDP glucuronosyltransferase family 2 member B4)
- UGT2B7 (UDP glucuronosyltransferase family 2 member B7)
- VEGFA (vascular endothelial growth factor A)

Link: http://www.hmdb.ca/metabolites/HMDB01394
